Organism: Homo sapiens
Source: Probes & Drugs

Targets (5):
- BRD4 (bromodomain containing 4): cellular pActivity 6.69
- BRDT (bromodomain testis associated): cellular pActivity 5.8
- DCLK1 (doublecortin like kinase 1): biochemical pActivity 7.66
- LRRK2 (leucine rich repeat kinase 2): biochemical pActivity 6.62
- MAPK7 (mitogen-activated protein kinase 7): inhibitor; biochemical pActivity 6.79; cellular pActivity 6.79

Compound: ERK5-IN-1
